development of primary female sexual characteristics
Macaca mulatta, Gene Ontology annotations

The process whose specific outcome is the progression of the primary female sexual characteristics over time, from their formation to the mature structure. The primary female sexual characteristics are the ovaries, and they develop in response to sex hormone secretion.

Identifier: GO:0046545
Parent terms: is a development of primary sexual characteristics; part of female sex differentiation
Child terms with annotated genes: female gonad development (34)
Aspect: biological process
Evidence codes: IEA electronic annotation

Genes annotated directly (1):
- LHFPL2 (LHFPL tetraspan subfamily member 2): involved in, IEA

Further genes annotated to more specific terms (34):
- NR2F2 (nuclear receptor subfamily 2 group F member 2)
- KIT (KIT proto-oncogene, receptor tyrosine kinase)
- LHCGR (luteinizing hormone/choriogonadotropin receptor)
- LHB (luteinizing hormone subunit beta)
- LSM14B (LSM family member 14B)
- SLIT2 (slit guidance ligand 2)
- INHBA (inhibin subunit beta A)
- LOC114674119 (choriogonadotropin subunit beta)
- TNFAIP6 (TNF alpha induced protein 6)
- NRIP1 (nuclear receptor interacting protein 1)
- FSHB (follicle stimulating hormone subunit beta)
- NPPC (natriuretic peptide C)
- BMPR1B (bone morphogenetic protein receptor type 1B)
- SLIT3 (slit guidance ligand 3)
- CGB8 (chorionic gonadotropin, beta polypeptide 8)
- NUP107 (nucleoporin 107)
- CCDC182 (coiled-coil domain containing 182)
- EIF2B4 (eukaryotic translation initiation factor 2B subunit delta)
- EIF2B5 (eukaryotic translation initiation factor 2B subunit epsilon)
- SOD1 (superoxide dismutase 1)
- CEBPB (CCAAT enhancer binding protein beta)
- FSHR (follicle stimulating hormone receptor)
- FOXL2 (forkhead box L2)
- AMH (anti-Mullerian hormone)
- COL9A3 (collagen type IX alpha 3 chain)
- HYAL3 (hyaluronidase 3)
- EIF2B2 (eukaryotic translation initiation factor 2B subunit beta)
- ZNF830 (zinc finger protein 830)
- AKAP8 (A-kinase anchoring protein 8)
- NR5A1 (nuclear receptor subfamily 5 group A member 1)
- CYP19A1 (cytochrome P450 family 19 subfamily A member 1)
- ZFP42 (ZFP42 zinc finger protein)
- NPR2 (natriuretic peptide receptor 2)
- QSOX2 (quiescin sulfhydryl oxidase 2)
